Organism: Homo sapiens
Source: TISSUES (Jensen lab), knowledge channel; confidence from 1 to 5
Aspect: BrendaTissueOBO

Genes annotated directly (2):
- POU1F1 (POU class 1 homeobox 1): confidence 4, UniProtKB-RC
- RPL19 (ribosomal protein L19): confidence 4, UniProtKB-RC

Term: anterior lobe
The portion of the cerebellum lying in front of the primary fissure, comprising the lingula, central lobule, culmen, alae of central lobules, and quadrangular lobules.
Identifier: BTO:0000496
Parent terms: part of hypophysis
Child terms with annotated genes: adenohypophysis (2)
